microRNA set: GO0006685 sphingomyelin catabolic process
Species: Mus musculus
Database: miEAA, miRWalk GO mature

microRNAs (1):
- mmu-miR-7b-5p
